dendritic transport of messenger ribonucleoprotein complex
Homo sapiens, miEAA, miRPathDB GO Biological process mature

microRNAs (8):
hsa-let-7b-3p, hsa-miR-26a-5p, hsa-miR-1185-1-3p, hsa-let-7f-1-3p, hsa-let-7f-2-3p, hsa-miR-98-3p, hsa-let-7a-3p, hsa-miR-1185-2-3p
